Set: AGE-RELATED NUCLEAR CATARACTS
Species: Homo sapiens
Database: Enrichr library GWAS Catalog 2025
Set type: genes mapped to variants associated with a trait
Resource: https://www.ebi.ac.uk/gwas

Genes (15):
- COL4A1 (collagen type IV alpha 1 chain)
- COMMD1 (copper metabolism domain containing 1)
- TMPRSS5 (transmembrane serine protease 5)
- SOX2 (SRY-box transcription factor 2)
- MMAB (metabolism of cobalamin associated B)
- CPLX2 (complexin 2)
- ZEB2 (zinc finger E-box binding homeobox 2)
- PTPRT (protein tyrosine phosphatase receptor type T)
- BICRA (BRD4 interacting chromatin remodeling complex associated protein)
- SLC4A4 (solute carrier family 4 member 4)
- FOCAD (focadhesin)
- HIP1 (huntingtin interacting protein 1)
- CRYAA (crystallin alpha A)
- PDE10A (phosphodiesterase 10A)
- KCNAB1 (potassium voltage-gated channel subfamily A regulatory beta subunit 1)
